Relations of Homo sapiens GRB2 in curated interaction databases, through Pathway Commons (part 2 of 2)

GRB2 interacts with LNX2 (IntAct/BioGRID) [PMID 27107012]; LPIN1 (IntAct) [PMID 32814053]; LRRFIP2 (IntAct) [PMID 12577067]; LRRK1 (IntAct/BioGRID) [PMID 19380743, 20697350, 24947832, 31980649]; LTK (IntAct/BioGRID) [PMID 7650032, 35384245]; LUC7L2 (IntAct) [PMID 12577067]; LUZP1 (IntAct) [PMID 12577067]; LY6D (IntAct) [PMID 17474147]; LY6G6F (IntAct/BioGRID/HPRD) [PMID 12852788]; LYN (HPRD) [PMID 10469124]; LZTS2 (IntAct/BioGRID) [PMID 25416956]; MAP1A (IntAct/BioGRID) [PMID 20936779]; MAP1B (BioGRID) [PMID 35777956]; MAP1LC3A (IntAct) [PMID 20562859]; MAP1LC3B (BioGRID) [PMID 33545068]; MAP2 (IntAct/BioGRID/HPRD) [PMID 10781592, 11546790, 15536091]; MAP2K3 (IntAct/BioGRID) [PMID 31980649]; MAP2K5 (IntAct) [PMID 17474147]; MAP3K1 (BioGRID) [PMID 9733714, 15192046]; MAP4K1 (BIND/IntAct/BioGRID/HPRD) [PMID 9346925, 9788432, 9891069, 11279207, 17474147, 32640226 and 2 more]; MAP4K3 (IntAct/BioGRID) [PMID 17474147, 20936779, 21706016, 32640226, 36736316]; MAP4K4 (BioGRID) [PMID 32640226, 36736316]; MAP4K5 (IntAct/BioGRID/HPRD) [PMID 9788432, 17474147, 20936779, 21706016, 28514442, 32640226 and 3 more]; MAPK1 (HPRD) [PMID 8994038]; MAPK12 (HPRD) [PMID 9019171].
GRB2 interacts with MAPK14 (HPRD) [PMID 8695800]; MAPK9 (BioGRID) [PMID 7642542, 9019171]; MAPT (IntAct/BioGRID) [PMID 18467332, 35063084]; MATR3 (IntAct) [PMID 12577067]; MCC (IntAct) [PMID 17353931]; MCM2 (BioGRID) [PMID 25963833]; MED14 (IntAct) [PMID 17474147]; MED19 (IntAct/BioGRID) [PMID 32296183]; MED28 (IntAct/BioGRID/HPRD) [PMID 15467741, 16899217]; MEI4 (IntAct/BioGRID) [PMID 32296183]; MEPE (IntAct) [PMID 17474147]; MERTK (HPRD) [PMID 9891051]; MET (BIND/IntAct/BioGRID/HPRD) [PMID 8662889, 9660480, 10871282, 11063574, 11439336, 19433454 and 1 more]; METTL14 (BioGRID) [PMID 36597993]; METTL27 (IntAct/BioGRID) [PMID 25814554]; MFAP4 (BioGRID) [PMID 19380743]; MIA2 (BioGRID) [PMID 21988832]; MICAL1 (BioGRID) [PMID 11827972]; MINK1 (BioGRID) [PMID 36736316]; MLXIPL (BioGRID) [PMID 21988832]; MPRIP (IntAct) [PMID 12577067]; MRE11 (BioGRID) [PMID 34348893]; MS4A2 (HPRD) [PMID 8995445]; MSI2 (IntAct/BioGRID) [PMID 20936779]; MST1R (BioGRID/HPRD) [PMID 7488076, 8918464].
GRB2 interacts with MT-ATP8 (IntAct/BioGRID) [PMID 20936779]; MT-ND4 (IntAct/BioGRID) [PMID 20936779]; MTA1 (HPRD) [PMID 11483358]; MTA3 (HPRD) [PMID 11483358]; MUC1 (IntAct/BioGRID/HPRD) [PMID 7664271, 20936779]; MVB12A (IntAct/BioGRID) [PMID 28514442, 33961781]; MYC (BioGRID) [PMID 35013218]; MYCBP (IntAct) [PMID 21706016]; MYCN (BioGRID) [PMID 35013218]; MYG1 (IntAct/BioGRID) [PMID 32296183]; MYH10 (IntAct) [PMID 12577067]; MYH11 (IntAct/BioGRID) [PMID 20936779]; MYH14 (IntAct) [PMID 12577067]; MYH9 (IntAct/BioGRID) [PMID 12577067, 20936779, 24189400, 35831314]; MYL12A (IntAct/BioGRID) [PMID 12577067, 24189400]; MYL12B (IntAct/BioGRID) [PMID 24189400]; MYL6 (IntAct) [PMID 12577067]; MYLK (IntAct) [PMID 17474147]; MYO18A (IntAct/BioGRID) [PMID 12577067, 20936779]; MYO1A (IntAct) [PMID 12577067]; MYO1B (IntAct) [PMID 12577067]; MYO1C (IntAct) [PMID 12577067]; MYO3B (IntAct) [PMID 12577067]; MYO6 (IntAct) [PMID 12577067]; MYOZ1 (IntAct/BioGRID) [PMID 25814554].
GRB2 interacts with MYRIP (IntAct) [PMID 17474147]; NADK (IntAct/BioGRID) [PMID 18230642, 18624398]; NAP1L5 (IntAct/BioGRID) [PMID 20936779]; NBR1 (BioGRID) [PMID 33545068]; NCF1 (IntAct/BioGRID) [PMID 30833792]; NCK1 (BioGRID) [PMID 22267732]; NCK2 (HPRD) [PMID 16729043]; NCKAP1 (IntAct/BioGRID) [PMID 21706016]; NCKAP5 (IntAct) [PMID 17474147]; NCKIPSD (IntAct/BioGRID/HPRD) [PMID 11157975, 11509578, 19380743, 28514442, 35016035, 35831314]; NCL (IntAct/BioGRID) [PMID 12577067, 20936779]; NCOR1 (BIND) [PMID 7597091, 9374537]; NEFH (IntAct/BioGRID) [PMID 24189400]; NEK8 (IntAct) [PMID 17474147]; NELFB (IntAct) [PMID 17474147]; NEU3 (BioGRID/HPRD) [PMID 12730204]; NEXN (IntAct) [PMID 12577067]; NFASC (IntAct) [PMID 17474147]; NFE2L2 (IntAct/BioGRID) [PMID 32911434]; NFS1 (IntAct) [PMID 17474147]; NFU1 (BioGRID) [PMID 35831314]; NFYB (IntAct/BioGRID) [PMID 20936779]; NGFR (HPRD) [PMID 9368064]; NIF3L1 (IntAct/BioGRID) [PMID 25416956]; NISCH (IntAct/BioGRID) [PMID 21706016].
GRB2 interacts with NKD2 (BioGRID) [PMID 21988832]; NKX2-1 (IntAct) [PMID 17474147]; NKX2-5 (IntAct/BioGRID) [PMID 28514442, 33961781]; NONO (IntAct) [PMID 12577067]; NPM1 (BIND/IntAct/BioGRID/HPRD) [PMID 8633037, 9819383, 12577067, 14968112]; NQO1 (IntAct/BioGRID) [PMID 31980649]; NR1H4 (IntAct) [PMID 17474147]; NR5A1 (IntAct) [PMID 17474147]; NRAS (BioGRID) [PMID 30442766]; NTRK1 (IntAct/BioGRID/HPRD) [PMID 10748052, 11733534, 25921289, 35384245]; NTRK2 (IntAct/BioGRID) [PMID 35384245]; NTRK3 (IntAct/BioGRID) [PMID 35384245]; NUDCD1 (IntAct) [PMID 29021621]; NUTM2F (BioGRID) [PMID 25416956, 32296183]; OCRL (BioGRID/HPRD) [PMID 9038219]; ODR4 (IntAct/BioGRID) [PMID 21706016]; OLIG1 (IntAct/BioGRID) [PMID 25814554]; ONECUT1 (BIND) [PMID 14988562]; OTUD5 (IntAct/BioGRID) [PMID 19615732]; OTULINL (BioGRID) [PMID 31056421]; P2RX7 (IntAct) [PMID 17474147]; PABPC1 (IntAct) [PMID 12577067, 31585087]; PACRGL (IntAct/BioGRID) [PMID 25814554]; PAG1 (BioGRID/HPRD) [PMID 10790433]; PAK1 (BIND/BioGRID/HPRD) [PMID 10954714, 12522133].
GRB2 interacts with PAK2 (IntAct/HPRD) [PMID 16374509]; PAK4 (HPRD) [PMID 12529371]; PALM2AKAP2 (IntAct) [PMID 17474147]; PANX2 (IntAct) [PMID 17474147]; PARD6A (IntAct/BioGRID) [PMID 25814554]; PARP1 (BioGRID) [PMID 35271311]; PAWR (IntAct) [PMID 12577067]; PAX3 (IntAct) [PMID 17474147]; PBXIP1 (IntAct/BioGRID) [PMID 18230642, 18624398]; PCDHB5 (IntAct/BioGRID) [PMID 25814554]; PCM1 (BioGRID) [PMID 7665556, 8183561, 10995764, 15677445, 32062451]; PCMT1 (IntAct) [PMID 12577067]; PDCD6 (IntAct) [PMID 12577067]; PDCD6IP (IntAct/BioGRID) [PMID 20936779, 21988832]; PDE4D (BIND/BioGRID) [PMID 10571082]; PDE6G (IntAct/BioGRID/HPRD) [PMID 12624098, 16357825]; PDGFRA (IntAct/BioGRID/HPRD) [PMID 8943348, 21596750, 35384245]; PDGFRB (IntAct/DIP/BioGRID/HPRD) [PMID 7486683, 7935391, 9362449, 10026169]; PDIA2 (IntAct) [PMID 17474147]; PDLIM7 (IntAct) [PMID 12577067]; PDZK1 (HPRD) [PMID 12424224]; PEAK1 (IntAct/BioGRID) [PMID 21706016, 28514442, 31585087, 33961781]; PEAK3 (BioGRID) [PMID 35192416]; PEX13 (IntAct) [PMID 17474147]; PGM1 (IntAct) [PMID 31585087].
GRB2 interacts with PHACTR2 (IntAct) [PMID 17474147]; PHACTR4 (BioGRID) [PMID 21988832]; PHB1 (IntAct/BioGRID) [PMID 31980649]; PHB2 (IntAct/BioGRID) [PMID 31980649]; PHC2 (BioGRID) [PMID 21988832]; PHETA1 (IntAct/BioGRID) [PMID 32296183]; PHGDH (IntAct) [PMID 12577067]; PIH1D1 (BioGRID) [PMID 28515276]; PIK3AP1 (IntAct/BioGRID) [PMID 21706016, 21988832, 28514442, 31980649, 33961781]; PIK3C2B (IntAct/BioGRID/HPRD) [PMID 11533253, 17474147, 19380743, 21706016, 28514442, 31980649 and 1 more]; PIK3CA (IntAct/BioGRID) [PMID 9565634, 19380743, 21706016, 28514442, 32814053, 33961781]; PIK3CB (IntAct/BioGRID) [PMID 21706016, 28514442, 33961781]; PIK3CG (HPRD) [PMID 10386953]; PIK3R1 (BIND/IntAct/BioGRID/HPRD) [PMID 7544353, 7642581, 7737969, 7759531, 7791764, 8621719 and 16 more]; PIK3R2 (IntAct/BioGRID/HPRD) [PMID 7791764, 8662998, 19380743, 20936779, 21706016]; PIK3R3 (IntAct/BioGRID) [PMID 21706016, 32296183]; PKM (IntAct/BioGRID) [PMID 12577067, 31980649]; PLCG1 (IntAct/DIP/BioGRID/HPRD) [PMID 7516467, 7629168, 9020117, 9281317, 10940929, 12514734 and 4 more]; PLCG2 (IntAct/HPRD) [PMID 10469124, 12514734, 17474147]; PLD2 (IntAct) [PMID 16407827, 17276458]; PLEC (IntAct/BioGRID/HPRD) [PMID 12577067]; PLEKHA2 (BioGRID) [PMID 19786618]; PLEKHA4 (BioGRID) [PMID 31091453]; PLEKHA7 (IntAct/BioGRID) [PMID 32296183]; PLEKHS1 (IntAct/BioGRID) [PMID 25814554].
GRB2 interacts with PLOD1 (IntAct/BioGRID) [PMID 31980649]; PLS3 (IntAct) [PMID 12577067]; PLXNB1 (BioGRID) [PMID 19805522, 22505611]; PLXNB2 (BioGRID) [PMID 22505611]; PNMA2 (IntAct) [PMID 17474147]; PNMA5 (IntAct/BioGRID) [PMID 25416956]; PNRC1 (HPRD) [PMID 15122321]; POLD1 (IntAct) [PMID 17474147]; POLR1B (IntAct) [PMID 17474147]; POLR1D (IntAct/BioGRID) [PMID 18230642, 18624398]; POLR2A (IntAct/BioGRID) [PMID 18230642, 18624398]; POMP (IntAct/BioGRID) [PMID 18230642, 18624398]; PON2 (IntAct/BioGRID) [PMID 21988832]; PPARA (IntAct/BioGRID) [PMID 25814554]; PPIA (IntAct/BioGRID) [PMID 12577067, 31980649]; PPIH (BioGRID) [PMID 35831314]; PPM1B (IntAct) [PMID 21706016]; PPP1CA (IntAct/BioGRID) [PMID 21706016]; PPP1CB (IntAct) [PMID 12577067]; PPP1CC (IntAct/BioGRID) [PMID 21706016]; PPP1R12A (IntAct) [PMID 12577067]; PPP1R9B (IntAct) [PMID 12577067]; PPP2R2A (BioGRID) [PMID 21706016]; PPP3CA (IntAct/BioGRID) [PMID 12577067, 17474147, 21900206]; PPP3CB (IntAct) [PMID 17474147].
GRB2 interacts with PPP5C (IntAct/BioGRID) [PMID 21706016]; PPP6R3 (IntAct) [PMID 12577067]; PRAG1 (IntAct/BioGRID) [PMID 31980649]; PRAP1 (IntAct/BioGRID) [PMID 18230642, 18624398]; PRDX1 (IntAct) [PMID 12577067]; PRG4 (IntAct) [PMID 17474147]; PRICKLE3 (IntAct) [PMID 17474147]; PRKAB1 (IntAct/BioGRID) [PMID 18230642, 18624398]; PRKAR1A (BioGRID/HPRD) [PMID 9050991]; PRKDC (IntAct) [PMID 12577067]; PRKN (BioGRID) [PMID 35256949, 35987950]; PRMT5 (IntAct) [PMID 12577067, 32814053]; PRNP (IntAct/BioGRID/HPRD) [PMID 11571277, 29791485]; PRP4K (IntAct) [PMID 31585087]; PRR22 (BioGRID) [PMID 25416956, 32296183]; PRR5-ARHGAP8 (BioGRID) [PMID 32296183]; PRRC2A (BIND/IntAct/BioGRID/HPRD) [PMID 14667819, 21988832]; PRRG4 (IntAct/BioGRID) [PMID 23873930]; PRSS1 (IntAct) [PMID 17474147]; PSMA5 (BioGRID) [PMID 34831298]; PSMC2 (BioGRID) [PMID 19380743]; PSMD11 (BioGRID) [PMID 19380743]; PSMD13 (BioGRID) [PMID 19380743]; PSMD14 (BioGRID) [PMID 19380743]; PSME1 (BioGRID) [PMID 19380743].
GRB2 interacts with PSTPIP2 (IntAct/BioGRID) [PMID 19380743, 21706016]; PTBP1 (IntAct) [PMID 12577067, 31585087]; PTEN (BioGRID) [PMID 31320611]; PTK2 (BIND/IntAct/BioGRID/HPRD) [PMID 7597091, 7997267, 8649427, 8816475, 9148935, 9374537 and 8 more]; PTK2B (IntAct/BioGRID/HPRD) [PMID 8695788, 9091579, 10329689, 10354709, 19380485]; PTPN1 (IntAct/BioGRID/HPRD) [PMID 8940134, 10660596, 12023880, 12388170, 27432908, 31980649]; PTPN11 (BIND/IntAct/BioGRID/HPRD) [PMID 7522233, 7523381, 7534299, 8041791, 8647120, 8702859 and 32 more]; PTPN12 (IntAct/BioGRID/HPRD) [PMID 9135065, 21706016, 28675297]; PTPN18 (IntAct/BioGRID) [PMID 21706016]; PTPN22 (IntAct/BioGRID/HPRD) [PMID 11882361]; PTPN23 (IntAct/BioGRID) [PMID 20936779, 21179510, 26344197, 28514442, 28675297, 33961781]; PTPN4 (IntAct) [PMID 17474147]; PTPN6 (IntAct/BioGRID/HPRD) [PMID 8632004, 10660620, 10747947, 11964172, 14551136, 25535246]; PTPRA (BIND/IntAct/BioGRID/HPRD) [PMID 7518772, 8670803, 11923305, 19380743, 23532252, 24189400 and 8 more]; PTPRC (HPRD) [PMID 8570203]; PTPRE (IntAct/BioGRID/HPRD) [PMID 10490839, 27880917, 28330616, 33961781]; PTPRJ (IntAct/BioGRID) [PMID 21706016]; PTPRN2 (IntAct) [PMID 17474147]; PTPRT (IntAct) [PMID 21725282]; PXN (BioGRID) [PMID 10085298]; RAB11A (IntAct) [PMID 25814554]; RAB11B (IntAct) [PMID 32814053]; RAB1C (IntAct) [PMID 17474147]; RAB6B (IntAct) [PMID 17474147]; RAB8B (IntAct) [PMID 17474147].
GRB2 interacts with RAC1 (IntAct/BioGRID) [PMID 28514442, 31980649]; RACGAP1 (IntAct/BioGRID) [PMID 12577067]; RAD50 (BioGRID) [PMID 34348893]; RAD51 (BioGRID) [PMID 31320611]; RADIL (IntAct/BioGRID) [PMID 21706016]; RAI14 (IntAct) [PMID 12577067]; RALGPS1 (BioGRID/HPRD) [PMID 10747847]; RAPGEF1 (BIND/IntAct/BioGRID/HPRD) [PMID 7512734, 8621483, 8943292, 20936779]; RAPSN (HPRD) [PMID 9856458]; RARA (BioGRID) [PMID 9819383, 14968112]; RARS1 (BioGRID) [PMID 19380743]; RASA1 (BioGRID/HPRD) [PMID 12441060]; RB1 (IntAct/BioGRID) [PMID 25814554]; RBBP6 (IntAct/BioGRID) [PMID 20936779, 21706016]; RBBP7 (IntAct) [PMID 12577067]; RBM33 (IntAct/BioGRID) [PMID 20936779]; RBM4 (IntAct) [PMID 32814053]; RBP4 (IntAct/BioGRID) [PMID 18230642, 18624398]; RCC2 (IntAct) [PMID 12577067]; RECQL4 (BioGRID) [PMID 29229926]; REL (IntAct/BioGRID) [PMID 25416956]; REPS1 (HPRD) [PMID 9395447]; REPS2 (IntAct/BioGRID/HPRD) [PMID 9422736, 10393179, 18647389]; RET (BIND/IntAct/BioGRID/HPRD) [PMID 7665556, 7675449, 8183561, 9047383, 9393871, 10995764 and 2 more]; RHOU (BIND/IntAct/BioGRID/HPRD) [PMID 15556869, 31871319].
GRB2 interacts with RIF1 (IntAct/BioGRID) [PMID 20936779]; RIMS1 (IntAct) [PMID 17474147]; RIMS2 (IntAct) [PMID 17474147]; RIN3 (IntAct/BioGRID) [PMID 17474147, 32552912]; RIT1 (IntAct) [PMID 17474147]; RIT2 (IntAct) [PMID 17474147]; RNF10 (IntAct/BioGRID) [PMID 18230642, 18624398]; RNF208 (IntAct/BioGRID) [PMID 32296183]; RNF43 (BioGRID) [PMID 35676246]; ROR2 (IntAct/BioGRID) [PMID 35384245]; ROS1 (BioGRID) [PMID 26344197]; RP1L1 (IntAct) [PMID 17474147]; RPA1 (BioGRID) [PMID 34348893]; RPL10 (IntAct) [PMID 12577067]; RPL12 (IntAct) [PMID 12577067]; RPL13 (IntAct) [PMID 17474147]; RPL18 (IntAct) [PMID 12577067]; RPL18A (IntAct) [PMID 12577067]; RPL21 (IntAct) [PMID 12577067]; RPL22L1 (IntAct/BioGRID) [PMID 31980649]; RPL23 (IntAct) [PMID 12577067]; RPL23A (IntAct) [PMID 12577067]; RPL24 (IntAct) [PMID 12577067]; RPL26 (IntAct) [PMID 12577067]; RPL27 (IntAct) [PMID 12577067].
GRB2 interacts with RPL27A (IntAct) [PMID 12577067]; RPL3 (IntAct) [PMID 12577067]; RPL30 (IntAct) [PMID 12577067]; RPL31 (IntAct) [PMID 12577067]; RPL35A (IntAct) [PMID 12577067]; RPL36 (IntAct) [PMID 12577067]; RPL4 (IntAct) [PMID 12577067]; RPL7 (IntAct) [PMID 12577067]; RPLP2 (IntAct) [PMID 12577067]; RPP38 (IntAct) [PMID 17474147]; RPS11 (IntAct) [PMID 12577067]; RPS13 (IntAct) [PMID 12577067]; RPS14 (IntAct) [PMID 12577067]; RPS15A (IntAct) [PMID 12577067]; RPS16 (IntAct) [PMID 12577067]; RPS18 (IntAct) [PMID 12577067]; RPS19 (BioGRID) [PMID 19380743]; RPS20 (IntAct/BioGRID) [PMID 12577067, 19380743]; RPS23 (IntAct) [PMID 12577067]; RPS25 (IntAct) [PMID 12577067]; RPS26 (IntAct) [PMID 12577067]; RPS27A (IntAct/BioGRID) [PMID 20936779, 24189400]; RPS28 (IntAct) [PMID 12577067]; RPS3 (IntAct) [PMID 12577067]; RPS3A (IntAct) [PMID 12577067].
GRB2 interacts with RPS5 (IntAct) [PMID 12577067]; RPS6KA1 (HPRD) [PMID 8630373]; RPS8 (IntAct) [PMID 12577067]; RPS9 (IntAct) [PMID 12577067]; RPSA (IntAct) [PMID 31585087]; RPUSD2 (IntAct) [PMID 17474147]; RRAS (IntAct) [PMID 17474147]; RUVBL1 (IntAct/BioGRID) [PMID 12577067, 19380743, 31980649]; RUVBL2 (IntAct/BioGRID) [PMID 12577067, 31980649]; RYR1 (IntAct) [PMID 17474147]; S100A6 (IntAct) [PMID 12577067]; S100A8 (IntAct/BioGRID) [PMID 24189400]; S100A9 (IntAct/BioGRID) [PMID 24189400]; SAFB2 (IntAct) [PMID 12577067]; SCARF2 (IntAct) [PMID 17474147]; SCIMP (IntAct) [PMID 21930792]; SCIN (IntAct) [PMID 12577067]; SCRN1 (BioGRID) [PMID 35831314]; SEC23B (IntAct/BioGRID) [PMID 31980649]; SELENON (IntAct) [PMID 17474147]; SELL (BioGRID/HPRD) [PMID 8986819]; SEMA7A (IntAct) [PMID 17474147]; SERBP1 (BioGRID) [PMID 19380743]; SERPINH1 (IntAct) [PMID 12577067]; SF3A2 (IntAct/BioGRID) [PMID 32296183].
GRB2 interacts with SF3B4 (IntAct/BioGRID) [PMID 17474147, 21988832]; SH2B1 (IntAct/BioGRID/HPRD) [PMID 9742218, 9856458, 32296183]; SH2B2 (BioGRID/HPRD) [PMID 9233773, 9856458]; SH2B3 (BioGRID/HPRD) [PMID 8649391]; SH2D1A (HPRD) [PMID 9856458]; SH2D4A (IntAct/BioGRID) [PMID 20936779, 32296183]; SH2D5 (IntAct/BioGRID) [PMID 21706016]; SH3BP2 (BioGRID/HPRD) [PMID 9846481]; SH3D19 (IntAct/BioGRID) [PMID 20936779]; SH3KBP1 (BIND/IntAct/BioGRID/HPRD) [PMID 10921882, 11071869, 11152963, 17072306, 31980649, 35831314]; SH3PXD2A (IntAct/BioGRID) [PMID 21706016]; SH3PXD2B (IntAct/BioGRID) [PMID 21706016]; SHANK2 (IntAct) [PMID 17474147]; SHANK3 (IntAct/BioGRID) [PMID 17474147, 21988832]; SHB (BioGRID/HPRD) [PMID 9484780, 10488157]; SHBG (IntAct/BioGRID) [PMID 18230642, 18624398]; SHC1 (BIND/IntAct/DIP/BioGRID/HPRD) [PMID 7505797, 7514169, 7515480, 7516467, 7524086, 7529871 and 115 more]; SHC2 (BioGRID/HPRD) [PMID 12006576, 24430869]; SHC3 (BIND/HPRD) [PMID 12242309, 15735675]; SHC4 (BioGRID/HPRD) [PMID 17409413, 24430869, 28213521]; SHKBP1 (BioGRID/HPRD) [PMID 11152963]; SHMT2 (IntAct) [PMID 12577067]; SHROOM2 (IntAct) [PMID 17474147]; SIGLEC7 (HPRD) [PMID 8188688]; SIRPA (IntAct/BioGRID) [PMID 21706016].
GRB2 interacts with SIT1 (HPRD) [PMID 11433379]; SKAP1 (IntAct/BioGRID/HPRD) [PMID 12171928]; SKAP2 (IntAct/BioGRID) [PMID 19380743]; SLAIN2 (IntAct/BioGRID) [PMID 21706016]; SLC1A2 (IntAct/BioGRID) [PMID 20936779]; SLC23A1 (IntAct) [PMID 17474147]; SLC24A1 (IntAct) [PMID 17474147]; SLC25A13 (IntAct/BioGRID) [PMID 21706016]; SLC25A3 (IntAct/BioGRID) [PMID 12577067, 31980649]; SLC25A4 (IntAct) [PMID 12577067]; SLC25A5 (IntAct/BioGRID) [PMID 21706016, 31980649]; SLC25A6 (IntAct/BioGRID) [PMID 21706016, 31980649]; SLCO2A1 (IntAct) [PMID 17474147]; SLX1A (BioGRID) [PMID 21988832]; SLX1B (BioGRID) [PMID 21988832]; SMAD3 (IntAct) [PMID 17474147]; SMARCA5 (IntAct) [PMID 12577067]; SMARCC1 (IntAct) [PMID 17474147]; SMARCC2 (IntAct) [PMID 17474147]; SMARCD1 (IntAct) [PMID 17474147]; SMARCD2 (IntAct) [PMID 17474147]; SMARCD3 (IntAct) [PMID 17474147]; SMU1 (IntAct/BioGRID) [PMID 12577067]; SNAPC3 (IntAct) [PMID 17474147]; SNRNP200 (IntAct/BioGRID) [PMID 18230642, 18624398].
GRB2 interacts with SNRPD2 (IntAct/BioGRID) [PMID 12577067]; SNTA1 (BioGRID/HPRD) [PMID 11278583, 11551227]; SNX12 (IntAct) [PMID 17474147]; SNX17 (IntAct) [PMID 17474147]; SNX18 (IntAct/BioGRID/HPRD) [PMID 17072306, 21706016, 28514442, 31980649, 33961781]; SNX3 (IntAct) [PMID 17474147]; SNX7 (IntAct) [PMID 17474147]; SNX8 (IntAct) [PMID 17474147]; SOCS1 (BIND/BioGRID/HPRD) [PMID 10022833, 14551136, 29991678]; SOCS4 (IntAct/BioGRID) [PMID 25814554]; SOCS7 (IntAct/BioGRID/HPRD) [PMID 9344857, 32296183]; SOS1 (BIND/IntAct/BioGRID/HPRD) [PMID 7510700, 7514169, 7516467, 7527391, 7559490, 7628388 and 64 more]; SOS2 (IntAct/BioGRID/HPRD) [PMID 7629138, 9199344, 10940929, 14679214, 14764585, 17474147 and 9 more]; SP1 (IntAct) [PMID 17474147]; SPATA2L (IntAct/BioGRID) [PMID 28514442, 32296183, 33961781]; SPECC1 (IntAct) [PMID 12577067]; SPECC1L (IntAct) [PMID 12577067]; SPEN (IntAct) [PMID 17474147]; SPHK1 (IntAct) [PMID 25216046]; SPINDOC (IntAct) [PMID 21706016]; SPRY1 (IntAct/BioGRID/HPRD) [PMID 12402043, 16893902]; SPRY2 (IntAct/BioGRID/HPRD) [PMID 10940627, 12402043, 15004239, 16893902, 17255109, 17974561 and 1 more]; SPRY4 (BioGRID) [PMID 16893902]; SPRYD4 (IntAct) [PMID 16893902]; SPTAN1 (IntAct) [PMID 12577067].
GRB2 interacts with SPTBN1 (IntAct/BioGRID) [PMID 12577067, 20936779]; SRC (BioGRID/HPRD) [PMID 11964172, 12624098, 16729043]; SRGAP3 (IntAct) [PMID 25819436]; SRP14 (IntAct) [PMID 12577067]; SRP9 (IntAct) [PMID 12577067]; SRSF10 (IntAct) [PMID 12577067]; SS18 (IntAct/BioGRID) [PMID 20936779]; SSBP1 (IntAct) [PMID 12577067]; SSX2 (BioGRID) [PMID 20936779]; SSX2B (BioGRID) [PMID 20936779]; STAMBP (IntAct/BioGRID/HPRD) [PMID 12810066, 16730941, 19615732, 20159979, 20936779, 21706016 and 5 more]; STAP2 (IntAct) [PMID 31585087]; STARD10 (BioGRID) [PMID 21706016]; STAT3 (IntAct) [PMID 31462771]; STK32C (IntAct/BioGRID) [PMID 20936779]; STRADB (IntAct/BioGRID) [PMID 18230642, 18624398]; STT3B (IntAct) [PMID 35384245]; STUB1 (BioGRID) [PMID 35831314]; STYK1 (IntAct/BioGRID) [PMID 35384245]; SUV39H2 (IntAct) [PMID 17474147]; SVIL (IntAct) [PMID 12577067]; SYK (BioGRID/HPRD) [PMID 10469124, 10747947, 11964172, 22267732]; SYN1 (BioGRID/HPRD) [PMID 8022809, 8552632, 10899172]; SYNCRIP (BioGRID) [PMID 9341187]; SYNJ1 (IntAct/BioGRID/HPRD) [PMID 7982917, 11292345, 21706016, 28514442, 33961781].
GRB2 interacts with SYNJ2 (IntAct/BioGRID/HPRD) [PMID 9388224, 17474147, 20936779]; SYNM (BioGRID) [PMID 8552632, 17437541]; SYNPO (IntAct) [PMID 12577067]; SYP (HPRD) [PMID 8547634]; TAB1 (IntAct/BioGRID) [PMID 21706016]; TAOK2 (IntAct) [PMID 12577067]; TBC1D3B (BioGRID) [PMID 32296183]; TBC1D3C (BioGRID) [PMID 32296183]; TBC1D3G (IntAct/BioGRID) [PMID 32296183]; TCEAL8 (IntAct/BioGRID) [PMID 18230642, 18624398]; TCERG1 (IntAct/BioGRID) [PMID 20936779]; TCP1 (BioGRID) [PMID 19380743]; TEC (IntAct/BioGRID) [PMID 21706016]; TEK (HPRD) [PMID 7478529]; TESPA1 (IntAct) [PMID 22561606]; TF (IntAct/BioGRID) [PMID 18230642, 18624398]; TFAP2A (IntAct) [PMID 12577067]; TFG (IntAct/BioGRID) [PMID 18230642, 18624398, 19380743]; TGOLN2 (IntAct) [PMID 17474147]; THEMIS (IntAct/BioGRID) [PMID 21189249, 23460737, 25535246, 28046066, 28514442, 33961781]; THRAP3 (IntAct) [PMID 12577067]; TLE5 (IntAct/BioGRID) [PMID 25416956]; TMEM128 (IntAct/BioGRID) [PMID 25814554]; TMEM185A (IntAct) [PMID 32814053]; TMOD3 (IntAct) [PMID 12577067].
GRB2 interacts with TMPO (IntAct) [PMID 17474147]; TMSB10 (IntAct/BioGRID) [PMID 31980649]; TNFAIP1 (IntAct) [PMID 32814053]; TNFRSF14 (IntAct) [PMID 17474147]; TNFRSF1A (BioGRID/HPRD) [PMID 10359574, 19289468]; TNK2 (IntAct/BioGRID/HPRD) [PMID 8647288, 11394904, 14506255, 16137687, 20086093, 20936779 and 5 more]; TNPO1 (IntAct) [PMID 17474147]; TNS2 (BioGRID) [PMID 28675297]; TNS3 (IntAct) [PMID 31585087]; TOM1L1 (IntAct/BioGRID/HPRD) [PMID 11711534, 19798056]; TP53 (IntAct) [PMID 22653443]; TP53BP2 (IntAct/BioGRID) [PMID 25416956]; TP63 (HPRD) [PMID 8695800]; TPM1 (IntAct) [PMID 12577067]; TPM2 (IntAct) [PMID 12577067]; TPX2 (IntAct) [PMID 17474147]; TRAIP (IntAct) [PMID 17474147]; TRAT1 (BioGRID) [PMID 10790433]; TRIB3 (IntAct/BioGRID) [PMID 32296183]; TRIM25 (BioGRID) [PMID 29117863]; TRIM27 (IntAct/BioGRID) [PMID 25416956]; TRIM39 (IntAct) [PMID 17474147]; TRIM67 (BioGRID) [PMID 36215168]; TRUB2 (IntAct/BioGRID) [PMID 31980649]; TSC2 (IntAct/BioGRID) [PMID 18230642, 18624398].
GRB2 interacts with TSG101 (IntAct/BioGRID) [PMID 19380743, 21706016, 31980649]; TSKS (IntAct) [PMID 17474147]; TSPAN2 (IntAct/BioGRID) [PMID 25814554]; TTLL12 (BioGRID) [PMID 35831314]; TTYH2 (IntAct/BioGRID) [PMID 21706016]; TUB (HPRD) [PMID 10455176]; TUBA1B (IntAct) [PMID 12577067]; TUBA1C (BioGRID) [PMID 19380743]; TUBA4A (IntAct) [PMID 12577067]; TUBA4B (BioGRID) [PMID 19380743]; TUBB (IntAct/BioGRID) [PMID 12577067, 19380743]; TUBB3 (IntAct) [PMID 12577067]; TUBB4B (IntAct/BioGRID) [PMID 12577067, 19380743]; TUBB6 (IntAct/BioGRID) [PMID 31980649]; TUFM (IntAct) [PMID 12577067]; TULP1 (IntAct) [PMID 17474147]; TULP3 (BioGRID) [PMID 33187986]; TXK (IntAct/BioGRID) [PMID 32296183]; TYRO3 (IntAct/BioGRID) [PMID 32296183, 35384245]; UACA (IntAct) [PMID 12577067]; UBA1 (IntAct/BioGRID) [PMID 21988832]; UBA2 (BioGRID) [PMID 35831314]; UBA52 (IntAct/BioGRID) [PMID 20936779, 24189400]; UBASH3B (IntAct/BioGRID) [PMID 19380743, 22267732, 24189400]; UBB (IntAct/BioGRID) [PMID 12577067, 20936779, 24189400].
GRB2 interacts with UBC (IntAct/BioGRID) [PMID 20936779, 24189400]; UBQLN2 (BioGRID) [PMID 33277362]; UBR4 (IntAct/BioGRID) [PMID 19380743]; UGDH (IntAct) [PMID 12577067]; UGP2 (IntAct) [PMID 17474147]; UQCC2 (IntAct/BioGRID) [PMID 25814554]; USP12 (BioGRID) [PMID 26811477]; USP5 (BioGRID) [PMID 35831314]; USP53 (IntAct/BioGRID) [PMID 20936779]; USP6NL (BIND/BioGRID/HPRD) [PMID 12399475]; USP8 (BioGRID/HPRD) [PMID 10982817]; VASP (BioGRID) [PMID 19380743]; VAV1 (BIND/IntAct/BioGRID/HPRD) [PMID 7525306, 7651724, 7809090, 8621483, 8647120, 8900182 and 7 more]; VAV2 (IntAct/BioGRID/HPRD) [PMID 11606575, 12577067]; VAV3 (IntAct/BioGRID/HPRD) [PMID 11094073, 12577067, 18654987, 20936779, 21706016, 32296183]; VCAM1 (IntAct/BioGRID) [PMID 19738201, 22623428]; VCP (IntAct/BioGRID) [PMID 25814554]; VIM (IntAct/BioGRID) [PMID 21988832]; VPS13A (IntAct) [PMID 17474147]; VPS28 (IntAct/BioGRID) [PMID 28514442, 33961781]; VPS37B (IntAct/BioGRID) [PMID 28514442, 31980649, 33961781]; VPS37C (IntAct/BioGRID) [PMID 32296183]; WAS (IntAct/BioGRID/HPRD) [PMID 8805332, 8892607, 9307968, 10224664]; WASF1 (IntAct/BioGRID/HPRD) [PMID 9307968, 32296183]; WASF2 (HPRD) [PMID 9307968].
GRB2 interacts with WASL (IntAct/BioGRID/HPRD) [PMID 10781580, 17474147, 20936779, 21706016, 25416956, 27107012 and 3 more]; WBP11 (IntAct/BioGRID) [PMID 21988832, 25416956]; WDFY3 (IntAct/BioGRID) [PMID 25814554]; WDR1 (IntAct/BioGRID) [PMID 12577067, 18230642, 18624398]; WDR44 (IntAct/BioGRID) [PMID 20936779, 21706016]; WDR6 (IntAct/BioGRID) [PMID 21706016, 35831314]; WDR62 (BIND) [PMID 8084588]; WDR77 (IntAct/BioGRID) [PMID 21706016]; WIPF1 (IntAct/BioGRID) [PMID 20936779, 21706016, 21988832, 28514442, 33961781]; WIPF2 (IntAct/BioGRID) [PMID 20936779, 21706016, 21988832, 28514442, 31980649, 33961781]; WIPF3 (IntAct/BioGRID) [PMID 21706016, 28514442, 31980649, 33961781]; WWP2 (BioGRID) [PMID 31048545]; XPOT (BioGRID) [PMID 35831314]; XRCC6 (IntAct) [PMID 12577067]; YLPM1 (BioGRID) [PMID 21988832]; YWHAB (IntAct/BioGRID) [PMID 21706016, 31980649]; YWHAE (IntAct/BioGRID) [PMID 21706016, 31980649]; YWHAG (IntAct/BioGRID) [PMID 21706016, 31980649]; YWHAH (IntAct/BioGRID) [PMID 21706016]; YWHAQ (IntAct/BioGRID) [PMID 21706016]; YWHAZ (IntAct/BioGRID) [PMID 21706016, 31980649]; ZAP70 (BioGRID/HPRD) [PMID 7629168, 7760813, 23267066]; ZBTB12 (IntAct/BioGRID) [PMID 32296183]; ZBTB7B (IntAct/BioGRID) [PMID 25416956]; ZKSCAN3 (IntAct) [PMID 17474147].
GRB2 interacts with ZMAT1 (IntAct/BioGRID) [PMID 25814554]; ZMYM6 (IntAct/BioGRID) [PMID 28514442, 33961781]; ZNF232 (IntAct) [PMID 32814053]; ZNF274 (IntAct) [PMID 17474147]; ZNF311 (IntAct) [PMID 17474147]; ZNF32 (IntAct) [PMID 17474147]; ZNF341 (IntAct/BioGRID) [PMID 32296183]; ZNF474 (IntAct/BioGRID) [PMID 32296183]; ZNF620 (IntAct/BioGRID) [PMID 32296183]; ZNG1A (IntAct) [PMID 32814053]; ZRANB1 (BioGRID) [PMID 35944360].
GRB2 is in a complex with BCAR1 (CORUM) [PMID 11071869]; CBL (CORUM) [PMID 9489702, 9716598, 11071869, 15782196]; CRK (CORUM) [PMID 11071869]; EGFR (CORUM) [PMID 15782196]; ITGA6 (CORUM) [PMID 7556090]; ITGB4 (CORUM) [PMID 7556090]; LAT (CORUM) [PMID 9489702, 15220003, 16938345]; LCP2 (CORUM) [PMID 9489702, 9716598, 10469124]; LYN (CORUM) [PMID 10469124]; PIK3R1 (CORUM) [PMID 9489702, 11071869]; PLCG1 (CORUM) [PMID 9489702]; PLCG2 (CORUM) [PMID 10469124]; PTPN11 (CORUM) [PMID 8943348]; SH3KBP1 (CORUM) [PMID 11071869]; SHC1 (CORUM) [PMID 7556090, 8112292, 9716598, 11377828, 16621671]; SOS1 (CORUM) [PMID 8112292, 9489702, 9716598, 11071869, 11377828, 11777939 and 6 more]; VAV1 (CORUM) [PMID 9489702].